Organism: Homo sapiens
Source: miEAA, miRWalk GO mature

microRNAs (48):
- hsa-let-7a-5p
- hsa-let-7b-5p
- hsa-let-7e-5p
- hsa-miR-1-3p
- hsa-miR-101-3p
- hsa-miR-10a-5p
- hsa-miR-122-5p
- hsa-miR-1224-5p
- hsa-miR-124-3p
- hsa-miR-125b-5p
- hsa-miR-128-3p
- hsa-miR-130b-5p
- hsa-miR-132-3p
- hsa-miR-142-3p
- hsa-miR-146a-5p
- hsa-miR-146b-5p
- hsa-miR-149-5p
- hsa-miR-155-5p
- hsa-miR-16-5p
- hsa-miR-17-5p
- hsa-miR-181c-5p
- hsa-miR-185-5p
- hsa-miR-186-5p
- hsa-miR-18b-5p
- hsa-miR-192-5p
- hsa-miR-193b-3p
- hsa-miR-194-5p
- hsa-miR-196a-5p
- hsa-miR-196b-5p
- hsa-miR-221-3p
- hsa-miR-222-3p
- hsa-miR-26b-5p
- hsa-miR-27a-3p
- hsa-miR-30a-5p
- hsa-miR-30c-5p
- hsa-miR-320a-3p
- hsa-miR-320b
- hsa-miR-335-5p
- hsa-miR-34a-5p
- hsa-miR-375-3p
- hsa-miR-425-5p
- hsa-miR-484
- hsa-miR-559
- hsa-miR-652-3p
- hsa-miR-661
- hsa-miR-7-5p
- hsa-miR-877-3p
- hsa-miR-940

microRNA set: GO0030032 lamellipodium assembly
